Organism: Homo sapiens
Source: miEAA, NPInter precursor

microRNAs (3):
- hsa-mir-206
- hsa-mir-32
- hsa-mir-448

microRNA set: AC016831.7
